phosphatidylethanolamine floppase activity
Mus musculus, Gene Ontology annotations

Catalysis of the movement of phosphatidylethanolamine from the cytosolic to the exoplasmic leaflet of a membrane, using energy from the hydrolysis of ATP.

Identifier: GO:0140341
Synonyms: phosphatidylethanolamine floppase activity (cytosolic to exoplasmic leaflet)
Parent terms: is a floppase activity
Aspect: molecular function
Evidence codes: ISO sequence orthology

Genes annotated directly (2):
- Abcb1a (ATP-binding cassette, sub-family B member 1A): enables, ISO
- Abcb1b (ATP-binding cassette, sub-family B member 1B): enables, ISO
